Organism: Homo sapiens
Source: Harmonizome dataset JASPAR Predicted Transcription Factor Targets
Set type: transcription factor
Association: target gene-transcription factor associations predicted using known transcription factor binding site motifs
Measurement: association by computational motif search

Genes (794):
AARSD1, ABCC8, ABHD13, ABHD17A, ACHE, ACO2, ACSM2A, ACSS2, ACTR3, ACVR1C, ADAM15, ADAMTS20, ADAMTS6, ADAMTSL3, ADAMTSL5, ADARB1, ADCY4, ADCY9, ADGRL4, ADIPOQ, ADM2, AFG3L2, AGER, AIFM1, AIFM3,
AIMP2, AKR1D1, ALDOC, AMY2A, AMZ2, ANKRD36, ANKRD40, ANKRD46, ANKZF1, ANXA13, AP2S1, AP4M1, APOA1, APPL1, APTX, ARCN1, ARF4, ARF5, ARFGAP2, ARHGEF10, ARK2C, ARL9, ARPP19, ART4, AS3MT,
ASAP2, ASB3, ASNSD1, ASPNAT, ASTN2, ATF3, ATP13A4, ATP2B2, ATP6V0A2, B4GALT2, BCL2L10, BCL9L, BDH2, BEND7, BGLAP, BIRC5, BLCAP, BNIP1, BNIP5, BORCS5, BRSK1, BTD, BTNL2, C10orf90, C15orf40,
C1orf74, C1QC, C1RL, C21orf91, C3orf62, C6orf15, C8G, CABIN1, CACNG7, CALM3, CALN1, CAMK2B, CAP2, CAPN1, CAPN11, CARD10, CARS1, CASP9, CASR, CAV2, CAVIN3, CCDC22, CCDC28B, CCK, CCL28,
CCL4, CCNB1IP1, CCND2, CD151, CD276, CD300E, CD33, CDC42EP5, CDC50B, CDC73, CDCA5, CDH19, CDH22, CDK19, CDK2AP2, CEBPA, CEND1, CENPF, CEP128, CEP295, CEP350, CEP97, CERKL, CFAP58, CFHR1,
CGRRF1, CHAF1B, CHN1, CHRM4, CHRNB1, CIMIP7, CISD2, CKAP2L, CLCN3, CLCNKA, CLDN10, CLDN20, CLDND1, CLEC3B, CLRN1, CMTM7, CNGB1, CNTFR, CNTN4, COL25A1, COPB1, COPS3, COX5A, CPVL, CREBRF,
CRISP1, CSF1R, CST3, CSTF3, CTDNEP1, CTDSP2, CTNNA2, CTNNA3, CWC27, CXCL9, CYP39A1, CYP4F22, CYP4V2, CYP7A1, CYSRT1, CYTL1, DAPL1, DBNDD2, DCAF11, DCAKD, DCTD, DCUN1D3, DCUN1D5, DEFB119, DGAT2L6,
DGKZ, DHX32, DLEU7, DMBX1, DMC1, DNAJC28, DNAJC9, DNASE2B, DNMT1, DOCK9, DOK4, DONSON, DR1, DRC5, DUS2, DUSP21, DUSP22, ECI1, EDA, EDRF1, EI24, EID1, EIF2B3, EIF3M, EIF4EBP2,
ELAVL4, ELL, EMILIN1, EMILIN2, EMP1, EMP3, ENTPD4, EPB41L2, EPHA8, EPPIN, ETFDH, EXOSC1, F2RL2, F2RL3, F7, F8, F8A1, FAM20C, FAM78B, FARS2, FBLL1, FBXL18, FBXL21P, FBXL3, FBXL6,
FBXL9P, FBXO24, FBXO44, FBXO8, FBXW2, FCRL6, FDXR, FFAR2, FHIP2A, FLT4, FOXC1, FOXK2, FSCB, FUT9, FXYD1, G6PC2, GABARAPL2, GABRB3, GAK, GALK1, GALNT10, GALNT11, GALR1, GAS6, GAS7,
GBP1, GCNT1, GCNT3, GDF2, GDF6, GFI1B, GGT5, GJB2, GJB3, GJC1, GLIS1, GLOD5, GML, GOLGA7, GOLGA7B, GOLM2, GPAT3, GPR142, GPR149, GPR183, GRB10, GRIA3, GRIA4, GRK3, GTF2A1L,
GZMH, H2AC13, HAGH, HAND1, HAO2, HARBI1, HDAC3, HDHD3, HEATR9, HECW1, HELT, HES2, HEY2, HIBADH, HLA-DQA1, HMBS, HMGB3, HMGCLL1, HS1BP3, HSBP1L1, HSD3B2, HSF4, HVCN1, IFI30, IFIT1,
IFRD1, IFT70A, IFT88, IGF2BP2, IL17RB, IL18R1, IL22, IL23A, IMPG1, IQSEC3, ITIH5, ITLN1, ITPRIPL2, JUNB, KANSL2, KATNBL1, KCNE1, KCNK5, KCNT1, KCTD14, KDM4C, KIAA1549, KIF2A, KLF1, KLF13,
KLF4, KLHDC9, KLHL35, KLK3, KLK5, KLRD1, KLRG2, KRT222, KRTAP1-5, KRTAP3-3, KRTAP4-3, KRTAP4-4, KRTAP4-9, KRTAP9-3, KXD1, LAMA4, LAT2, LCE1D, LCOR, LDLR, LGALS3BP, LGMN, LHFPL5, LHX5, LIN37,
LIPC, LIPM, LIPT2, LIX1L, LMAN2, LMBRD2, LOC101928761, LOC285423, LONP2, LRFN4, LRP3, LRR1, LRRC23, LRRC32, LRRC8B, LRRN3, LSM5, LVRN, MAFB, MAGEA2, MAGEA3, MAMSTR, MAP3K15, MAP3K20, MAP7,
MAP7D3, MAPK4, MB, MBNL1, MCF2, MCHR1, MCM3, MCUR1, MDFI, MED16, MED23, MEGF6, MEIS1, MEIS2, MEOX1, MFAP4, MFN1, MGAT5, MGME1, MGST2, MINPP1, MIR106A, MIR122, MIR126, MIR140,
MIR190B, MIR1912, MIR298, MIR337, MIR381, MIR7-2, MIXL1, MKRN2OS, MLC1, MORC4, MORN1, MOS, MOXD1, MPC1, MRFAP1, MRPL1, MRPL27, MRPL38, MRPS15, MRPS21, MRPS25, MS4A15, MSL3B, MTRF1L, MTX3,
MXI1, MYL1, MYOCD, N4BP3, NABP2, NAT14, NAT9, NCALD, NCAM1, NCBP1, NCOA7, NDUFA13, NEDD4L, NEDD9, NEK1, NEU2, NEURL3, NFKB2, NFYA, NGB, NHERF1, NIM1K, NLGN1, NLGN2, NLRC3,
NOL6, NOS1AP, NPAS4, NPC2, NPDC1, NPPC, NPRL3, NPY5R, NQO1, NREP, NRG4, NRM, NRXN3, NSRP1, NTRK2, NUDT16, NUDT21, NUDT6, NUP107, NUP54, NYX, OOEP, OPN4, OPRD1, OR11H4,
OR2B6, OR2C1, OR2D3, OR2H2, OR2T8, OR52A1, OR56B1, OR5AN1, OR5L1, OR8G5, OR9A2, OSBP, OSTC, OTOP3, OXGR1, OXR1, P2RX4, P2RY12, P2RY6, PAG1, PAK4, PARD6G, PARP14, PARVB, PATE3,
PAX6, PAXIP1, PCBP3, PCDHB11, PCDHB16, PCNP, PCOLCE2, PDE4B, PDIK1L, PDLIM1, PDS5B, PDZK1, PER3, PEX10, PEX11G, PEX12, PEX5L, PFDN1, PGBD1, PHF11, PHKA1, PIANP, PIGM, PIGO, PIGP,
PIK3AP1, PIK3CD, PIK3CG, PIK3R2, PITHD1, PKD1, PLA2G12B, PLA2G2A, PLBD2, PLCD4, PLEK, PLEKHA2, PLEKHA4, PLEKHA8, PLEKHB2, PLEKHG1, PLEKHG3, PLEKHM2, PLEKHS1, PMCH, POFUT4, POGLUT2, POLE2, POLK, POLR3B,
POLRMT, PPFIA1, PPFIBP1, PPP1R18, PPP2R5A, PPP3CB, PPP4R1, PRCC, PRDX6, PRICKLE2, PRKAG2, PRSS35, PRSS38, PRSS48, PRSS53, PSAP, PSMA8, PSMD10, PSME4, PSMG3, PTBP2, PTCH1, PTGER2, PTPN12, PTPN22,
PTPRZ1, PUM2, PUS1, RAB11FIP3, RAB3IL1, RAD17, RAD51AP1, RASA2, RASSF3, RBX1, RC3H1, RCAN1, REG1A, RELB, RERG, RETREG3, REXO2, RGS22, RHOQ, RIMKLB, RIPK4, RNASE11, RNASEH2C, RNF144A, RNH1,
ROPN1L, ROR2, RORB, RPH3AL, RPS15A, RPS6KA1, RREB1, RSRC2, RYBP, S100A2, SACK1E, SARM1, SAV1, SBSPON, SCAMP5, SCAPER, SCARB1, SCARNA17, SCHIP1, SCRN2, SCYL3, SDK2, SEC14L1, SELENOH, SEMA3G,
SERHL, SERPINB13, SERPINB3, SERPINB6, SERPINI1, SFI1, SFSWAP, SH3GL2, SHCBP1L, SHISAL1, SHPK, SIAH3, SIRPA, SKA3, SLC17A9, SLC1A1, SLC22A25, SLC23A3, SLC25A22, SLC2A12, SLC2A7, SLC34A1, SLC35A5, SLC9A9, SLCO1C1,
SMAD2, SMAD5, SMPX, SMYD1, SNCAIP, SNORA21, SNORD12, SNORD64, SNORD65, SNX19, SNX8, SOCS1, SOHLH1, SOX10, SP2, SPAG11A, SPAG17, SPINK1, SPINT1, SPMIP5, SPTLC1, SPTLC3, SQSTM1, SRF, SRM,
SSPOP, ST8SIA2, STK32C, STN1, STOML1, SUGP1, SULF2, SVBP, SYNCRIP, SYNPO, TAF1, TAF2, TAGAP, TAMM41, TANK, TARS2, TAS2R4, TBCA, TBX21, TCAIM, TCF20, TCN2, TDRD1, TEAD1, TEC,
TENT2, TEP1, TGFBR3, TGM1, THBD, THBS1, THPO, TIMM29, TINAGL1, TLCD4, TLR8, TM7SF2, TMCC2, TMCO5B, TMEM143, TMEM14C, TMEM215, TMEM267, TMEM41B, TMEM64, TMPRSS3, TMPRSS4, TNFRSF13C, TOMM34, TOP3A,
TP53INP1, TPM3, TRAM1, TRARG1, TRIB3, TRIL, TRIM7, TRIOBP, TRMT44, TRPV2, TSC22D1, TSHB, TSHZ2, TSSK2, TTC13, TTLL2, TUBB2A, TUBE1, TUT1, TYMP, TYMS, UBAP1L, UBE2F, UCHL1, UMPS,
UNC45B, UPK3A, URM1, USF3, USP11, USP13, USP35, USP49, USPL1, UTS2R, VAMP7, VAT1L, VDAC3, VEGFA, VKORC1, VRTN, VWA5B2, VWCE, WDR17, WDR35, WDR48, WDR73, WDTC1, WNT8A, WWP1,
WWTR1, XIAP, ZBTB21, ZC3H12D, ZCCHC7, ZDHHC21, ZFAT, ZFP82, ZIC1, ZNF12, ZNF236, ZNF239, ZNF274, ZNF483, ZNF536, ZNF622, ZNF704, ZNRD2, ZW10

Set: EN1
engrailed homeobox 1. Homeobox-containing genes are thought to have a role in controlling development. In Drosophila, the 'engrailed' (en) gene plays an important role during development in segmentation, where it is required for the formation of posterior compartments. Different mutations in the mouse homologs, En1 and En2, produced different developmental defects that frequently are lethal. The human engrailed homologs 1 and 2 encode homeodomain-containing proteins and have been implicated in the control of pattern formation during development of the central nervous system. [provided by RefSeq, Jul 2008] (NCBI Entrez Gene Database, 2019)
Link: http://www.ncbi.nlm.nih.gov/gene/2019
